Organism: Homo sapiens
Source: miEAA, NPInter precursor

microRNAs (2):
hsa-mir-1301, hsa-mir-320a

microRNA set: CCT3
